GOBP_RESPONSE_TO_MUSCLE_INACTIVITY
Homo sapiens, MSigDB 2026.2.Hs, GO biological process

response to muscle inactivity

Exact source: GO:0014870

Members (9):
SCN5A, ACTN3, DMD, MYOG, DAG1, HDAC4, FBXO32, PIK3CA, CASQ1
